Organism: Danio rerio
Source: FishEnrichr library Phenotype GeneRIF Predicted zscore
Set type: genes predicted for the term from their co-expression with genes already linked to it

Genes (60):
- actc2 (actin, alpha, cardiac muscle 2)
- aqp8a.1 (aquaporin 8a, tandem duplicate 1)
- asic4b (acid sensing ion channel subunit family member 4b)
- bmp10 (bone morphogenetic protein 10)
- ccm2 (CCM2 scaffold protein)
- cdh5 (cadherin 5)
- cmlc1 (cardiac myosin light chain-1)
- ddx39ab (DExD-box helicase 39Ab)
- dhh (desert hedgehog signaling molecule)
- dkc1 (dyskerin pseudouridine synthase 1)
- dvl2 (dishevelled segment polarity protein 2)
- efnb2b (ephrin B2b)
- ehd1b (EH domain containing 1b)
- elavl1a (ELAV like RNA binding protein 1a)
- epas1b (endothelial PAS domain protein 1b)
- f10 (coagulation factor X)
- fbl (fibrillarin rRNA 2'-O-methyltransferase)
- fgf3 (fibroblast growth factor 3)
- flt1 (fms related receptor tyrosine kinase 1)
- gapdh (glyceraldehyde-3-phosphate dehydrogenase)
- gas6 (growth arrest specific 6)
- gata5 (GATA binding protein 5)
- gata6 (GATA binding protein 6)
- gpib (glucose-6-phosphate isomerase b)
- heg1 (heart development protein with EGF like domains 1)
- hspa12b (heat shock protein family A (Hsp70) member 12B)
- hspb11 (heat shock protein, alpha-crystallin-related, b11)
- hspb7 (heat shock protein family B (small) member 7)
- igf2b (insulin like growth factor 2b)
- itga5 (integrin subunit alpha 5)
- kcnh6a (potassium voltage-gated channel subfamily H member 6a)
- kdr (kinase insert domain receptor (a type III receptor tyrosine kinase))
- kdrl (kinase insert domain receptor like)
- lrrc39 (leucine rich repeat containing 39)
- mcamb (melanoma cell adhesion molecule b)
- msna (moesin a)
- msrb3 (methionine sulfoxide reductase B3)
- mustn1b (musculoskeletal, embryonic nuclear protein 1b)
- mylk3 (myosin light chain kinase 3)
- notch1b (notch receptor 1b)
- nppa (natriuretic peptide A)
- nppb (natriuretic peptide B)
- popdc2 (popeye domain cAMP effector 2)
- rac1a (Rac family small GTPase 1a)
- rbm24a (RNA binding motif protein 24a)
- rhoua (ras homolog family member Ua)
- rnf207b (ring finger protein 207b)
- rock2a (rho-associated, coiled-coil containing protein kinase 2a)
- ror2 (receptor tyrosine kinase-like orphan receptor 2)
- sele (selectin E)
- slc43a1a (solute carrier family 43 member 1a)
- tbx20 (T-box transcription factor 20)
- tgfb3 (transforming growth factor, beta 3)
- tmem88a (transmembrane protein 88 a)
- tnnt2a (troponin T type 2a (cardiac))
- tp53 (tumor protein p53)
- trim63a (tripartite motif containing 63a)
- trpv4 (transient receptor potential cation channel, subfamily V, member 4)
- urp1 (urotensin-related peptide 1)
- wnt2ba (wingless-type MMTV integration site family, member 2Ba)

Gene set: embryonic digestive tract development
